Set: G67506FN
Species: Homo sapiens
Database: Harmonizome dataset GlyGen Glycosylated Proteins
Link: https://glygen.org/glycan/G67506FN
Set type: glycan
Association: protein-ligand (chemical) associations curated from protein association studies
Measurement: association by literature curation

Genes (8):
CLU, CSN1S1, EPO, IGHE, LUM, ORM1, ORM2, PIGR
